Disease: permanent neonatal diabetes mellitus-pancreatic and cerebellar agenesis syndrome
Species: Homo sapiens
Database: GenCC gene-disease validity submissions
Identifier: MONDO:0012192

Genes (2):
- PTF1A (pancreas associated transcription factor 1a): moderate (autosomal recessive, Ambry Genetics); strong (autosomal recessive, Genomics England PanelApp); strong (autosomal recessive, Labcorp Genetics (formerly Invitae)) PMID:15543146 PMID:19650412; supportive (autosomal recessive, Orphanet) PMID:15543146 PMID:20301317; 2 more
- NEUROD1 (neuronal differentiation 1): strong (autosomal recessive, Genomics England PanelApp)
